positive regulation of voltage-gated potassium channel activity involved in atrial cardiac muscle cell action potential repolarization (GO:1903954)
Homo sapiens, miEAA, GO Annotations indirect mature

microRNAs (10):
hsa-miR-3675-3p hsa-miR-744-5p hsa-miR-4781-5p hsa-miR-3926 hsa-miR-3190-5p hsa-miR-6771-3p hsa-miR-548c-3p hsa-miR-3613-3p hsa-miR-4684-5p hsa-miR-4321
